Organism: Homo sapiens
Source: Probes & Drugs

Targets (7):
- RORC (RAR related orphan receptor C): biochemical pActivity 4.7
- TSHR (thyroid stimulating hormone receptor): biochemical pActivity 4.4
- FFP: biochemical pActivity 4.25
- LMNA (lamin A/C): biochemical pActivity 4.45
- HTT (huntingtin): biochemical pActivity 4.6
- IMPA1 (inositol monophosphatase 1): biochemical pActivity 4.72
- NPSR1 (neuropeptide S receptor 1): biochemical pActivity 5.0

Compound: PD231561
